Organism: Homo sapiens
Source: Enrichr library Rare Diseases GeneRIF ARCHS4 Predictions
Set type: genes associated with a disease
Resource: https://www.ncbi.nlm.nih.gov/gene/about-generif

Genes (200):
A1CF, A2M, ABCG8, ACACB, ACOX1, ACSL1, ACSM5, ADH1A, ADH1B, ADH6, AFM, AGPAT3, AGXT, ALB, ALDH2, ALDH4A1, AMBP, ANG, ANGPTL3, ANO6, AOX1, APOA5, APOC1, APOC2, APOC4-APOC2,
APOH, APOL6, ARG1, ARHGAP31, ARHGEF10L, ARHGEF11, ASGR2, ATRN, BCL3, BHMT2, BOK, C1orf115, C1R, C1RL, C1S, C2, C3, C3P1, C4A, C4B, C4BPA, C5, C6, C8A, C8B,
CD302, CEBPA, CEBPB, CFB, CFH, CFHR2, CFHR5, CFLAR, CHMP4B, CPB2, CTDSP1, CTSZ, CYP27A1, CYP2C8, CYP2C9, CYP2D6, CYP2E1, CYP4A11, DPYS, ECHDC2, EHBP1L1, ENTPD5, EPAS1, EPHX1, F11,
F2, F5, F7, F9, FCGRT, FGA, FGB, FGL1, FMO5, FOSL2, FTCD, FURIN, FZD4, G0S2, G6PC1, GAA, GAK, GJB1, GLYCTK, GNS, GPD1, GPT, GRINA, GRN, GSN,
GYS2, H6PD, HAO1, HGD, HGFAC, HNF4A, HNMT, HP, HPN, HPR, HSD17B6, IGF2R, IL13RA1, ITIH1, ITIH3, ITIH4, KHNYN, KLF9, KNG1, LAMP1, LDHD, LRP1, MAOA, MAOB, MAPKAPK2,
MAT1A, MBL2, MGAT1, MLXIPL, MST1, MTND4P20, NAGLU, NR1H4, NR1I2, NUCB1, OGFR, ORM1, ORM2, PAH, PC, PCK1, PFKFB3, PICALM, PLEKHM2, PLG, PLXND1, PNPLA2, POR, PROC, PRODH2,
RAB20, RBP4, RETSAT, RNF19B, RP5-966M1.6, RRBP1, RXRA, SAA4, SBNO2, SDS, SEC16B, SELENOP, SERPINA1, SERPINA4, SERPINC1, SERPIND1, SERPINF1, SERPINF2, SERPING1, SIRPA, SLC22A1, SLC2A2, SLC38A3, SLCO2B1, SPSB1,
SUSD6, TACC1, TAOK2, TBC1D2B, TEP1, TF, TGFBR2, TGOLN2, TMBIM1, TMEM127, TMEM176A, TMEM37, TMEM63B, TMT1A, TNIP1, TNS1, TNS2, TNS3, TOM1, TPCN1, TRIM25, UGT2B10, UGT2B7, VTN, ZSWIM8

Gene list: Acromegaly
